Organism: Homo sapiens
Source: ChEA3 tissue library, colon
Content: genes co-expressed with the factor in samples of this tissue

Co-expressed genes (300):
C9orf152, ATP23, PLPBP, C1orf210, ABHD14B, PPDPF, CAAP1, GPR160, BBS1, PRR15L, B3GNT8, RP11-77K12.1, USP30, SYNJ2BP-COX16, ATAT1, RNF5, CPT2, GALT, NXPE4, ABHD11, MRPL34, CCL15-CCL14, NUDT16L2P, DCAF6, PLPP6,
NPHP3-ACAD11, RPH3AL, RP11-20I23.3, COG1, ATP5PF, SUCLG1, NDUFA7, IQSEC2, TMEM98, NDUFC2-KCTD14, MCEE, CAMTA1, ATOH1, PRSS3, ZNF606, GPR35, RP11-849H4.2, RDH5, RP11-80H5.5, CHMP6, GSS, PCTP, PHGR1, GAL3ST2, MTG1,
COMMD7, RP11-561C5.4, CUX1, TMEM72, CXCL14, REEP4, WASH3P, AC104532.2, OST4, ZNRF2, TMEM69, COX6C, TMSB4XP4, TRIP4, SMIM19, AP3S2, ATF1, AUP1, C14orf119, SLC35A4, PIK3R2, CAPN13, RP4-613B23.5, GRHL2, NDUFA10,
SQOR, ANG, OXNAD1, TMED5, RNPC3, RP11-244H3.4, METAP1, RP11-255H23.2, ZNF226, OGDH, AC011513.3, RAB2A, ANKMY1, ZFPL1, NBR2, NDUFA3, COA3, ABCC11, DCAKD, ANO7L1, RETREG3, LRRC24, STAM2, C14orf93, EMC4,
NDUFB4, F8A3, TRIM3, MRPL43, PDSS2, TMEM171, MANSC1, FSAF1, TMEM143, AC241585.1, POLR2I, ZNF767P, RSBN1L, CCDC159, CBLC, SIRT7, NDUFB10, C8orf82, PDLIM1, TMEM230, MARCHF3, MAP1LC3A, SPIB, PRXL2B, ALDH2,
TMC4, STARD5, ZNF706, MFSD8, POU4F2, BOLA3, SSH3, PEX14, PIP4K2C, ITM2C, SLC29A3, IP6K2, DNAJC15, CDK2AP2, ZCCHC10, POU2AF3, CCDC92B, STX5, PIN4, FARS2, LXN, NDUFA12, C1orf52, ZBTB7C, AC004980.7,
TMEM134, ANO7, LGALS3, MTLN, ARF3, ACADM, RP11-371E8.4, FXYD1, ACOT8, ETFRF1, OTUB1, CEACAM7, RP5-874C20.8, ZNF577, NDUFB11, ZFP64, ATP6AP1, RP1-169K13.3, PEX16, MT1E, ISCA1, LAMTOR1, GOLGA7, ZNF691, DYNLRB1,
BRME1, DHRS4, PIN1, C20orf96, TMEM183A, COPE, FKBP2, CDPF1, SMIM15, COA4, AL358852.1, GLOD5, NOL7, DIP2C-AS1, SGSM3, GNG5, RPP25L, COPS5, SFXN5, TP53I13, ZNF576, DTNBP1, FLYWCH2, SLC51B, TCHP,
PDCL3, SIDT1, YIPF2, UBE2L5, TTC33, SH3BGRL3, BORCS8-MEF2B, DSCAML1, NGEF, BTD, GATB, NDUFB6, C19orf53, SOX30, CNKSR1, ORC3, DHRS4L2, CTD-2105E13.6, RP11-26J3.4, AVPI1, GARIN5A, SLC39A11, FOLR2, DHX16, ATP5IF1,
RNASE1, MKRN2OS, ZNF775, PRRG2, FUT6, HSBP1L1, RP11-404P21.8, TENT2, ZNF282, BLOC1S4, MED7, BRK1, GPR34, TSLIG1, C19orf67, UMAD1, PPP1R7, CEACAM1, PMF1-BGLAP, HTR3E, CHCHD5, BFAR, CCDC7, MRPL2, TCN2,
B3GNT6, MORN2, RAB7A, ZNF232, OTUD7A, RNF146, RABGGTA, CCNT2, ZBTB45, FABP5, DR1, ATP5MF, UBA5, PBDC1, STK16, SPIDR, KRT8, SCAMP2, TECR, GTF2E1, TAPBP, RBBP8NL, TMBIM4, TMEM60, PEX11B,
EIF2B1, WBP1, MUS81, TRPT1, TMLHE, KXD1, CISD1, DEPTOR, CST3, OARD1, MROH1, UBE2L3, NHSL1, RP11-196G11.1, RANBP3, DAD1, PARP3, ADGRG1, CLPTM1, MIF4GD, CASZ1, LRRC26, RAB11B, RBX1, PTPDC1

Transcription factor: HOXA3 (homeobox A3)
